Organism: Homo sapiens
Source: Harmonizome dataset DISEASES Text-mining Gene-Disease Association Evidence Scores
Set type: disease
Association: gene-disease associations from automated text-mining of biomedical literature
Measurement: association by text-mining

Genes (20):
POMC, TRH, PRL, GNRH1, IGF1, SST, GSAP, AIP, INS, CRH, SETD2, SETD1A, GHRH, NFIC, IVD, NFIX, OR4F29, MEN1, AVP, IVL

Gene list: necrosis of pituitary
